induction of host response: decreased
Candida albicans SC5314, Candida Genome Database phenotype annotations

The induction of host immune cell differentiation, cytokine secretion, cytokine transcriptional regulation or other related host responses to infection by or contact with a microbe.

Genes whose perturbation gives this phenotype (29):
- AHR1 (Zn(II)2Cys6 transcription factor AHR1): null, homozygous diploid, classical genetics, reduced neutrophil recruitment in  brain tissue PMID:42474181
- ALS3 (adhesin ALS3): null, homozygous diploid, classical genetics, infection with null mutant does not induce ubiquitin pathway-associated genes in oral epithelial cel PMID:41524399; reduction of function, homozygous diploid, classical genetics, defective in inducing IL-1β secretion by BMDCs PMID:39939579; null, homozygous diploid, classical genetics, reduced accumulation of EGFR complex in response to infection in oral epithelial cells PMID:34724825
- ARP2 (actin-related protein 2): null, homozygous diploid, classical genetics, does not elicit host induction of interleukin 6 (IL-6) or creatine kinase (CK) production PMID:20141603
- BMH1 (14-3-3 family protein): null, heterozygous diploid, classical genetics, host proinflammatory response is decreased PMID:19372164
- CAR1 (arginase): null, homozygous diploid, classical genetics, zebrafish neutrophil RNS production  PMID:42405803
- CHS1 (chitin synthase): null, homozygous diploid, classical genetics, Human peripheral blood mononuclear cells (PBMCs) stimulated with the mutant released significantly l PMID:19222370
- ECE1 (candidalysin): null, homozygous diploid, classical genetics, mutant induces less mitochondria depolarization and less release of cytochrome c in human oral epith PMID:34085369; null, homozygous diploid, classical genetics, infection with null mutant does not induce activation and subsequent degradation of EGFR in oral epi PMID:41524399; null, homozygous diploid, classical genetics, infection with null mutant does not induce ubiquitin pathway-associated genes in oral epithelial cel PMID:41524399
- ERG11 (sterol 14-demethylase): null, homozygous diploid, classical genetics, reduced induction of cytokine expression in two human cell lines PMID:36835379
- FKH2 (forkhead family transcription factor): null, homozygous diploid, classical genetics PMID:25617770
- GOA1 (Goa1p): null, homozygous diploid, classical genetics, decreased recognition and endocytosis of goa1 by FaDu epithelial cell line PMID:23490206
- IPT1 (inositolphosphotransferase): null, homozygous diploid, classical genetics, decreased TLR2, TLR4, TLR6, and TLR9 gene expression in the epithelial cells PMID:21091155; null, homozygous diploid, classical genetics, mutant fails to induce host antimicrobial peptides, HBD-2 and HBD-3 PMID:21091155
- KEX1: null, homozygous diploid, classical genetics PMID:29362237
- LAT1 (dihydrolipoyllysine-residue acetyltransferase): null, homozygous diploid, classical genetics, attenuated TLR2/4-MyD88-NF-¿B signaling, neutrophil recruitment, and cytokine production in vaginal  PMID:41837434
- MNN2 (Mnn2p): null, homozygous diploid, classical genetics, deletion of MNN2 resulted in a 67% reduction in TNF-alpha secretion from PBMCs PMID:23633946
- MNN21 (alpha-1,2-mannosyltransferase MNN2): null, homozygous diploid, classical genetics, Deletion of MNN21 resulted in a 50% reduction in TNF-alpha secretion from PBMCs PMID:23633946
- MNN22 (Mnn22p): null, homozygous diploid, classical genetics, Deletion of MNN22 resulted in a 50% reduction in TNF-alpha secretion from PBMCs PMID:23633946
- MNN26 (Mnn26p): null, homozygous diploid, classical genetics, deletion of MNN26 resulted in a 50% reduction in TNF-alpha secretion from PBMCs PMID:23633946
- OCH1 (Och1p): null, homozygous diploid, classical genetics, Human peripheral blood mononuclear cells (PBMCs) stimulated with the mutant released significantly l PMID:19222370
- PRA1 (Pra1p): null, homozygous diploid, classical genetics, peritoneal PMNs, absence of peritoneal PMN migration toward pra1 mutants PMID:21245270; null, homozygous diploid, classical genetics, ex vivo human blood model of neutrophil chemotaxis, mutant fails to trigger neutrophil chemotaxis PMID:38055800
- QCR7 (ubiquinol--cytochrome-c reductase subunit 7): null, homozygous diploid, classical genetics PMID:36923588
- RHD3 (Rhd3p): null, homozygous diploid, classical genetics, mutant induces reduced mRNA levels of the cytokines GM-CSF, TNF, IL-1beta, IL-6 and IL-8 PMID:20533408
- RIM101 (alkaline-responsive transcriptional regulator): null, homozygous diploid, classical genetics, endothelial cell monolayers, decreased induction of proinflammatory cytokine response PMID:16040970; null, homozygous diploid, classical genetics, decreased induction of proinflammatory cytokine response PMID:16040970
- RTT109 (H3 histone acetyltransferase): null, homozygous diploid, classical genetics, mutant induced lower amounts of interleukin-6 and keratinocyte-derived chemokine PMID:20601951
- SAP1 (aspartyl protease SAP1): null, homozygous diploid, classical genetics, mutants have a strongly reduced ability to induce gene expression of IL-1beta, IL-8, GM-CSF, IFN-gam PMID:15845479
- SAP2 (Sap2p): null, homozygous diploid, classical genetics, decreased induction of host E-selectin expression PMID:9596782; null, homozygous diploid, classical genetics, decreased cytokine induction PMID:15845479
- SAP4 (Sap4p): null, homozygous diploid, classical genetics, reduced induction of the host antifungal peptide gene Drosomycin PMID:21540243
- SAP6 (aspartyl protease SAP6): null, homozygous diploid, classical genetics, reduced induction of the host antifungal peptide gene Drosomycin PMID:21540243
- TPS1 (alpha,alpha-trehalose-phosphate synthase (UDP-forming) TPS1): null, homozygous diploid, classical genetics, decreased TNF-alfpha production by macrophages when yeasts were grown in liquid medium but not on so PMID:21252202
- UPC2 (Upc2p): null, homozygous diploid, classical genetics, reduced levels of pyroptosis in macrophages PMID:24376002
